PMC6547541-13059 2019 1713 MOESM2 ESM.xlsx-Clo DN-Unnamed 18
Homo sapiens, Enrichr library Rummagene signatures

Study: PMC6547541
Set type: gene sets mined from supplementary tables of open-access papers
Resource: https://rummagene.com/

Labelled down (289):
PORCN, PPRC1, MEN1, CAMK1D, MED25, TCERG1, ZNF384, FMO5, WIPF2, MRPS16, EDEM2, MCCC2, FKBP15, MTA2, TAF1C, LTBR, WDR13, CBX4, CSNK1G2, NCAPD2, SLC35D2, TAF1D, EXOSC5, GSTM1, SRRD,
MUC3A, NPAS2, INPPL1, DDX11L8, KLC4, RNF144A, MAPKAPK3, PRCC, SH3BP5L, RPIA, RPS6KA4, PCSK7, OCEL1, RPUSD1, USP42, NDST1, PGPEP1, NET1, TP53INP1, MCM3AP, MPP7, UTP14A, SLC4A2, MTG1, TCFL5,
DGAT1, CTU1, GET4, TOMM40, NCOA2, ZBTB7A, HM13, SLC22A9, NEK3, GAK, MAPK7, PHRF1, ORC1, DDX11, GSTM4, STOX1, SULT1A3, PIP5K1C, ULBP1, ULBP3, ZNF524, SCRIB, MAD1L1, PTDSS2, NME2,
NOP14, CTDSP1, SULT1A4, DHX34, TMEM129, SLC22A25, CSRP1, RB1CC1, PLEC, SULT1A1, NME2P1, ZNF609, OR2A4, CCNE1, TMEM63B, PCNX3, SLC31A1, SCAF1, MLXIP, RPS6KB2, SLC25A30, TFE3, NUDT22, RPL22L1, LANCL2,
HAMP, MCAT, STX5, ZFHX3, MIDN, ORMDL3, SLC39A7, ITPKA, NOC4L, PHETA1, ITPRID2, PGAP3, SNRPA, MUC4, PIGO, CHAF1A, SLC22A10, CTNND1, CDC34, VHL, GGA3, RPL39, SP1, MUC3B, PPCDC,
U2AF2, BRAT1, TLNRD1, SEMA4B, DDX12P, SYVN1, H2AC4, FDXR, MRTFA, POLR2A, EIF2AK4, KDM2A, TTLL12, MBD6, SRCAP, WIZ, TICAM1, IRF7, RANBP10, CCDC9, MYBBP1A, ZNF629, JOSD1, TMEM201, SPAG9,
H1-0, DENND2B, HES6, MAGOH, EEF2K, GSTM5, OTC, GFUS, MON1B, JMJD8, SCYL1, DMKN, GRHPR, IREB2, SPTY2D1, TRIM36, MBTD1, KLHL18, SLC2A8, SLC25A15, ZNF326, ZBTB16, HNRNPUL1, SEMA4G, SMPDL3B,
UTP14C, GANAB, ZNF362, SEC24B, ZC3H7B, SLC35E1, SHKBP1, PBX1, NAA10, PTPA, MAP2K3, POLD1, RNF167, RAPGEF1, PABPC4, CLPB, SETD1B, BICRA, TRIB2, PDSS2, RLIM, NOL6, SNRNP70, CIC, NAA60,
SPRY1, MGRN1, UBXN8, MMACHC, CHEK2, MGLL, FYRD1, HIRA, PRKDC, DAGLA, NME1-NME2, SULT1A2, OGFR, TP53I11, TMEM223, MKNK2, FBP1, PDCD11, GFER, ZNF444, ERF, DUS3L, H2AC8, TRIM8, SETMAR,
RABEP2, ULBP2, MLLT1, NOM1, MRI1, TTC38, ZNF598, CAMK1, E2F1, TRABD, TCF19, RPS2, SPSB3, SBF1, POLR2H, FZD2, MCM7, ZNF710, RNPEPL1, TXNRD2, ARL8A, WIPI2, SLC25A16, SAMHD1, SPRED2,
SHPK, OTUD7B, TMEM134, TBCD, CIAPIN1, HCFC1, TTLL5, MCU, INTS1, MBD2, OPLAH, PARP10, STIM1, TRIM62, PEX26, CARM1, KHSRP, TAF8, IRAK1, GTF2H4, SELENOO, TLCD2, H1-2, ZNF768, SYMPK,
OR2A7, TBC1D13, RBPJ, MPV17L, JAG2, ZMIZ2, GPRC5C, DDX6, GOLIM4, CRAT, ZFAND3, ZNF664, PTK2B, TOMM40L
